Organism: Homo sapiens
Source: miEAA, MNDR precursor

microRNAs (12):
hsa-mir-1184-1 hsa-mir-124-2 hsa-mir-124-3 hsa-mir-151a hsa-mir-1972-1 hsa-mir-203a hsa-mir-371a hsa-mir-451a hsa-mir-486-1 hsa-mir-509-1 hsa-mir-663a hsa-mir-664a

microRNA set: Renal Insufficiency
